Organism: Rattus norvegicus
Source: miEAA, GO Annotations mature

microRNAs (1):
rno-miR-21-3p

microRNA set: paracrine signaling (GO:0038001)
